# negative regulation of protein localization to nucleus

Organism: Caenorhabditis elegans
Source: Gene Ontology annotations
Aspect: biological process
Evidence codes: IMP mutant phenotype

Any process that stops, prevents or reduces the frequency, rate or extent of protein localization to nucleus.

Genes annotated directly (6):
- kgb-1 (GLH-binding kinase 1): involved in, IMP (happens during WBls:0000041; occurs in epithelial cell; has input daf-16) PMID:22554143
- vhp-1 (Tyrosine-protein phosphatase vhp-1;protein-tyrosine-phosphatase): involved in, IMP (happens during WBls:0000109; occurs in epithelial cell; has input daf-16) PMID:22554143
- daf-2 (Insulin-like receptor subunit beta;Protein kinase domain-containing protein;receptor protein-tyrosine kinase): involved in, IMP (has input daf-16) PMID:24671950
- lab-1 (Long arms of the bivalent protein 1): involved in, IMP (occurs in germ cell; has input air-2) PMID:22927794
- nhr-14 (Nuclear hormone receptor family member nhr-14): involved in, IMP (has input pqm-1) PMID:31532389
- daf-28 (uncharacterized protein): involved in, IMP (has input daf-16) PMID:24671950

Further genes annotated to more specific terms (3):
ftt-2, wts-1, zmp-2

Identifier: GO:1900181
Synonyms: down regulation of protein localisation to nucleus; down regulation of protein localization in cell nucleus; down regulation of protein localization in nucleus; down regulation of protein localization to nucleus; down-regulation of protein localisation to nucleus; down-regulation of protein localization in cell nucleus
Parent terms: is a regulation of protein localization to nucleus; is a negative regulation of protein localization
Regulates: negatively regulates protein localization to nucleus
Child terms with annotated genes: negative regulation of protein import into nucleus (3)
